Transcription factor: ZBTB47 (zinc finger and BTB domain containing 47)
Species: Homo sapiens
Database: ChEA3 tissue library, osteoblast
Content: genes co-expressed with the factor in samples of this tissue

Co-expressed genes (300):
ZDHHC24, ALAD, ZNF843, PGPEP1, TSSC2, FBXW4, SDR42E2, UNC79, PRAM1, TP53INP2, LYPD5, LRRK1, MTURN, TRIM41, C2orf81, RHD, TMEM266, CSF3R, DOCK8, CATSPERG, RP11-302F12.2, SHE, BCL2L2, KRTAP10-7, MAPT,
TLCD2, ZNF665, KIF6, GCNT3, CICP27, CYP2B7P, GAB2, SLC25A45, RILPL2, CTD-3088G3.8, GLIPR1L2, RP11-192H23.4, MYO15A, MAFK, NLRC3, TBC1D30, MROH7, SLCO1A2, PCED1CP, C15orf40, C4orf36, ZNF835, NMNAT1, OR56A7P, OR6C74,
RP11-285M22.2, RP11-583F24.5, RNASE10, SYNJ2BP, ZNF554, STRC, RP11-486A14.1, AMDHD1, MAPKBP1, METTL21A, SIAE, RP11-804M7.1, TTYH1, A2ML1, MS4A4E, CPB1, PSPN, TRAK2, CKBP1, GOLGA6D, ADAD1, RP11-498E11.2, ZSCAN22, SLC36A2, SH2D3A,
CCR4, APOC2, PPP1R26P4, HAMP, SLC27A5, ZNF382, RPL5P7, GPR37L1, ATP1A4, POTEA, MUC4, ADGRF2P, CEACAM7, NIBAN3, FCAR, ZNF383, AHCYP5, OR2T3, SLC4A1APP2, TAS1R2, AC079325.5, AP006294.2, C10orf120, CTD-3187F8.12, CYB5AP4,
GLT6D1, KRTAP19-4, NMNAT1P2, NMS, OPN1MW3, OR4K6P, OR56A3, OR7A10, PRSS38, RARRES2P3, RP11-112L18.1, RP11-447E20.1, RP11-53M11.5, RP11-548K12.9, SLC2AXP1, SPINT3, SLC24A1, OR51C1, SLC44A3-AS1, SALL1P1, PRSS27, ZC3H12D, ETFBKMT, HOXB1, HMHB1,
AC092568.1, FAM32BP, GABPB2, MYH7B, BSNDP4, IGLV4-3, LPA, CRTAP, SAMD4A, SSTR2, CYP3A5, LRMDA, TMEM105, ADIPOQ, GOLGA8R, ATXN3, RBM22P5, HRG, TSPAN10, AP005901.1, NANOG, ATAD3C, CYSLTR1, CTB-52I2.3, LA16C-60G3.7,
RP11-809N15.3, METTL8, SAG, AC068042.1, FAM166AP5, IFNWP15, IGHV3-73, KLF3P2, KRTAP10-10, NANOGP2, NDUFB9P3, OR10H1, OR4L1, OR8A2P, RP11-453O22.1, RP11-521P1.1, RP4-614C10.5, ZFYVE9P1, HYAL6P, MMP27, STUM, NUDT16, APOBEC3A, HM190170.1, ABLIM3,
GNRHR2, ZC3H11D, CIMIP1, KRT127P, GFI1B, CTC-539A10.7, CEACAM18, KIF1C, OR2AT1P, IL40, CD209, ELOCP33, OR2Y1, RP11-536C10.14, RASGRP3, ACKR2, LRRTM4, RP11-795A2.2, NOS2P3, ADRA1A, LIN28A, FCRL2, KLHL6, VCX3A, VAV1,
CA5A, RP11-10O17.1, RP11-153M7.3, TATDN2P1, FAM221A, CFAP97D1, RP4-701O16.5, TLR12P, PGBD4, FGD2, SLC19A3, KLK10, PCDH11Y, HNRNPA1P40, TRIM40, BASP1P1, ATP9B, OR4N1P, PRAMEF11, RETNLB, MYADML, GYG2P1, SLC38A9, TRPM8, AC073065.3,
ATP4A, MEFV, HERC2P5, PKP4, AQP12B, RP11-308D16.2, TMPRSS3, HNRNPA1P54, SLC4A5, LOXHD1, RASEF, ZNF556, RP11-153I24.5, TMC1, AC009474.1, FAM241A, IQANK1, CYP4B1, HERC2P8, REXO1L1P, CFAP54, MACC1, KCNJ5, REDIC1, AC005033.6,
RP11-8P13.1, RP11-331G2.6, CNN2P8, UBQLN3, PCSK5, PLA2G4F, HP, TAF1L, DPY19L2P2, KRTAP19-2, RP11-185O21.1, RP11-96J19.4, RP11-983G14.5, SSX8P, AGXT, PINK1, RP4-631H13.5, SLC24A4, CRX, SLC14A2, LAIR1, DNAH9, PTK6, CHST12, TMEM182,
RP4-809F18.1, NLRP5, RP11-798K23.3, CA15P2, FFAR3, GH1, TRPV3, PLEKHA4, RP11-483E23.2, CYB5R5, GSG1, SCN3B, GSG1L, AC005154.7, ITGAL, MOGAT3, AC110926.4, IGHVII-20-3, PITPNM3, SIGLEC11, CFAP74, KIR2DL4, ASTN2, ACTL7B, CCER1
